Organism: Homo sapiens
Source: Harmonizome dataset GO Biological Process Annotations 2023
Set type: biological process
Association: gene-biological process associations from curated gene annotations
Measurement: association by literature curation

Genes (8):
AXL GAS6 GATA3 IFNAR1 PDE12 PYHIN1 RO60 TPR

Set: cellular response to interferon-alpha
Any process that results in a change in state or activity of a cell (in terms of movement, secretion, enzyme production, gene expression, etc.) as a result of an interferon-alpha stimulus. Interferon-alpha is a type I interferon. (Gene Ontology, GO_0035457)
Link: http://amigo.geneontology.org/amigo/term/GO_0035457
